COPI-dependent Golgi-to-ER retrograde traffic
Homo sapiens, Harmonizome dataset Reactome Pathways 2024

Link: https://reactome.org/PathwayBrowser/#/R-HSA-6811434
Set type: pathway
Association: protein-pathway associations from curated pathways
Measurement: association by literature curation

Genes (100):
ARCN1, ARF1, ARF3, ARF4, ARF5, ARFGAP1, ARFGAP2, ARFGAP3, BNIP1, CENPE, COPA, COPB1, COPB2, COPE, COPG1, COPG2, COPZ1, COPZ2, GBF1, KDELR1, KDELR2, KDELR3, KIF11, KIF12, KIF13B,
KIF15, KIF16B, KIF18A, KIF18B, KIF19, KIF1A, KIF1B, KIF1C, KIF20A, KIF20B, KIF21A, KIF21B, KIF22, KIF23, KIF25, KIF26A, KIF26B, KIF27, KIF2A, KIF2B, KIF2C, KIF3A, KIF3B, KIF3C, KIF4A,
KIF4B, KIF5A, KIF5B, KIF5C, KIF6, KIF9, KIFAP3, KIFC1, KIFC2, KLC1, KLC2, KLC3, KLC4, NAPA, NAPB, NAPG, NBAS, NSF, RAB1A, RAB1B, RACGAP1, RINT1, SEC22B, STX18, SURF4,
TMED10, TMED2, TMED3, TMED7, TMED9, TUBA1A, TUBA1B, TUBA1C, TUBA3C, TUBA3E, TUBA4A, TUBA4B, TUBA8, TUBAL3, TUBB1, TUBB2A, TUBB2B, TUBB3, TUBB4A, TUBB4B, TUBB6, TUBB8, TUBB8B, USE1, ZW10
